Experiment (factor, PMID, method, cell type, species): GATA1 19941826 CHIPSEQ K562 HUMAN
Species: Homo sapiens
Database: ChEA3, literature ChIP-seq library
Content: genes bound by the factor in one published ChIP-seq study

Putative targets (765):
RINL, MAPKAPK2, SLC44A2, TMEM114, SNORA59A, PTPRF, LIMD2, COX7C, FGFR3, PCSK7, PPOX, PSEN2, OXTR, ANO10, TNFRSF1B, INMT, HK1, TMEM135, PYCR2, BPTF, EXOSC9, ANKRD27, RHOH, RAI14, SAE1,
MAPK13, VAV3, TMC5, PNPLA6, GPR42, DCAF7, USP20, SLC7A5, TLK1, SLFN14, YIF1B, PLEKHA7, AGPAT4, DTL, HMGCS1, GLP1R, FOS, TMEM107, TENM4, SLC6A19, TBL2, ZNF683, TBC1D2, IL1R1, ZFPM2,
ARRDC2, PTK2B, ZCCHC7, DHCR24, NDUFV2, SERPINH1, INPP5D, MBOAT1, VSTM2L, GALNT2, SIGLEC12, TGM1, HS3ST3A1, RYR1, SHANK2, NOCT, TEC, IDH2, CD83, RFLNA, MSS51, IQGAP2, CTSB, SH2B3, SPRR2A,
ORAI2, YPEL4, BIRC2, IL40, GPR137, IRS4, TCP11L2, AQP8, FSD2, SFRP5, DMAP1, LINC02912, HES1, KIF2A, F11R, MEF2D, CUX1, NSMCE2, FKBP8, ARL6IP1, REXO1, PPFIA4, ZFPM1, ITSN2, CHST11,
SNX22, ANKRD55, UQCR10, ST6GAL1, KLC2, HPS1, HEPHL1, TMEM14B, EMILIN2, ADGRV1, ST8SIA6, ABCC5, FURIN, HINT1, TFDP2, TTLL12, SAMD4A, SNAI3, TSHZ2, TRPA1, UTRN, SLC30A10, NOS3, FDPS, RERE,
LIPC, OOSP1, PABIR3, GOLGA4, STXBP5, ASTN2, ASIC1, ARL5A, PDZK1IP1, CREBBP, TNRC6B, ATG4C, TBC1D22B, URB2, RRAGC, TOR1B, IL13, CCM2, FAM32A, FLT1, SETD3, CTPS1, HTRA2, ACTBL2, KLF9,
IQSEC1, KIF26A, BCOR, STK11, DDX27, TRIM58, MYO18A, COL1A1, LIPA, ARID3A, SEC14L1, SYPL1, KCNQ4, PID1, PIM1, DNAJB8, SAMSN1, PARD6B, RHOBTB3, EEF1A1, SLC4A1, GAPVD1, GMPR, NUDT3, RASSF10,
SIRAL2, DUS3L, NPPB, GATA1, MYORG, ARHGAP12, SGMS1, C1GALT1, IL33R, DHX35, AIMP2, CR1L, PITX1, CRTC1, AMHR2, UBE2F, SLC45A3, CPEB4, FLVCR1, OAZ1, NAPEPLD, HNRNPF, TESC, FBLN2, TSPAN1,
DEGS1, UBE2O, MACC1, SLC45A1, LEPROT, DHRS13, SORBS1, BHLHE40-AS1, ABCB11, POLR3H, COL27A1, SLC2A1, RNF217, ABCC4, CHST2, PHLDA1, SPATA16, DCLRE1B, ZMAT4, CYLD, BTG2, STRN3, CLUL1, PTTG1IP, USP6NL,
PYY, MAFK, IYD, RIC3, BSG, KDM4B, TSPAN7, PIGC, MLXIPL, MTSS1, ZNF669, GATA6, DNAJC6, ANPEP, VWCE, EDARADD, ZFP36L2, LBR, DNAJC16, CEBPE, HLTF, ASAP1-IT1, MAN2A2, TRIM67, LRRC10,
SCN10A, ROPN1L, RNF182, CYP11A1, ZBTB38, DOCK9, STIM1, COMMD7, VWA8, PICALM, HMGXB4, H4C4, PPAN, TUBA1C, PDCD6IP, CYB561, DAPP1, CCDC71L, SNORA77, ACVR1, MICAL2, CMTR1, MPZL1, FOXN1, TRIM63,
ZNF148, YWHAQ, DAB1, RPP25, PLPP7, NAF1, ERC1, TUT1, TANC1, CCDC12, RANBP9, LRRN2, EPB41L1, DNAI2, LGI2, NEK8, PIK3R1, RNF130, ADGRA2, SLC9A8, HSPG2, TTLL7, CHST6, HLX, SLC25A42,
DRC7, SLC7A11, MOB1B, GPAT3, TMEM14EP, SQOR, SEC22C, SPOCD1, THUMPD1, LEF1, MYL4, WNK4, EPB41, CNTNAP1, ARHGAP28, SLC1A4, ERRFI1, MID1, SLC6A9, SSR3, SLC40A1, LAPTM5, CLLU1, SH3BP5, FGF5,
GPR37L1, SYT10, SIGLEC6, CLIP1, HPSE2, PIGG, SLC25A37, ABCB10, KRT19, ACKR5, RNF187, BLVRB, RUNDC3A-AS1, RSAD2, SLC22A23, FAM110A, ZMYND8, VRK1, ERMN, UCP3, ANO1, MOCOS, THOC2, NABP1, TSPAN32,
SLC43A3, UBE2V1, MED13L, FKBPL, CSF2, ARHGAP26, LRRC7, PNMT, ZNF696, ATP2B4, DNAAF10, NNMT, FER1L6, TMEM120A, ACE2, ADIPOR1, UNC5A, HAPLN2, GLUL, HHEX, OTUB1, LONRF2, PLLP, ZSCAN32, CCDC88B,
UROD, RUNX1, PDXK, SKAP1, NQO2, EHBP1L1, BPESC1, ICAM2, SPMIP8, IPO8, GPR146, CXXC5, FMO9P, DYNLT5, CDT1, CD58, HMBS, LYL1, LMO2, ANK1, FAM117A, CMPK2, GP6, ZEB2, DNAJB6,
FZD1, HMGN2, POFUT2, AHI1, NFE2, GPN2, ASAH1, ACSL6, PPP1R14C, FPR3, EGFL8, ATG9B, TDH, TNIP1, CCND3, OR10V1, OBSCN, ZNF622, SPTAN1, CLK3, FADS3, TNIK, LRFN2, IL10, GABRG3,
OSBPL6, TNPO1, ATP6V1F, GDF15, TENT5C, SACK1A, RAPGEF5, HDAC6, APEX2, HERC1, PRKCB, TAL1, ETV3, CXXC1P1, GJC2, TMCC2, USP9X, ZNF445, LINC01391, CORO1C, FAM76B, SPRY1, ARID1A, KRT2, CALM2,
PIGM, ADAMTS14, XPR1, ERMAP, ALKBH7, KIAA1614, CYTL1, TTC39A, SFSWAP, ABCF3, IL18BP, RBM38, ZFYVE28, OPA1, ZC3HAV1, NUP43, ZNF670, SPI1, LINC01145, MRTFA, TRIM33, DYRK3, FSTL4, SATB2, DLC1,
CALML3, SLC7A8, TRPC4, SNX11, HEXIM1, UNC13D, LBH, ST3GAL1, CDC5L, ASB1, RFX1, INSIG1, BCAR3, SLC27A5, SORD, BNIP3L, SLC22A4, ADAM19, FUBP3, DDR1, COX4I2, MYD88, GSE1, KIF3B, CAPZA2,
PTPRJ, KDM7A, SYDE2, ARL15, FTH1, KCNG3, KIAA0513, WEE1, CPOX, SDK2, RTN4, VILL, PSAP, PRKAB1, TUBA1B, NCOA4, ROR2, CLDN23, MEX3B, TBC1D24, MYO1C, SMAD3, SH3PXD2A, ID2, KLF1,
AHDC1, FAM20B, ITPR1, LCOR, SULT2A1, NSD2, TNFAIP8, ASIC2, MAD2L1BP, ETFA, SMAD6, BCL7B, IVNS1ABP, CACNA1I, LRP2, MYH10, NLK, ATG14, CDH22, DNAJB2, ST3GAL2, LINC00052, OR52A1, TMBIM1, DHH,
CIAO3, EPM2AIP1, UBR5, FYN, SOX7, VPS13D, PISD, COL18A1, TMEM120B, CMIP, AGAP1, INO80C, TFRC, OXNAD1, MAP1LC3B2, AMPD3, CLCN3, SCGB1A1, KIF13A, H4C8, RHOT1, BCDIN3D, KEL, MTHFR, PLEKHG6,
HPCAL4, TNFAIP3, IFITM3, MYT1, MRPL27, PRR5, H2AC15, FABP6, TUBB1, SLC20A1, FOSL2, ZSCAN31, HDAC11, ALDH7A1, DHX9, AGO2, ERI3, SH3GL1, MARK3, DOK2, NFATC2, ODF1, GLB1, GATA5, ZFAT,
STH, VAV2, CIBAR2, RNF170, NKAIN1, OTX2-AS1, SNX27, JUNB, PRIMPOL, SLC25A25-AS1, MAP1B, UACA, WSCD2, ATP8B2, KSR1, CA1, CDC42EP1, TFAMP1, KLF4, GFI1B, ACHE, IER5, EPAS1, MIGA2, SPN,
UBE2H, RBM19, RHOG, CMBL, HIVEP1, ZNF77, NRF1, TANK, RELN, CDHR3, TMEM270, DAGLB, CYP3A5, KCNH2, ZDHHC7, SLC14A1, G6PC2, ZNF709, EFHC2, MAF, SLCO2B1, SAMM50, MRAP2, TMPPE, RAC2,
ADGRE5, EPHA2, CBFA2T3, GADD45A, MRPS22, OTUD3, C1orf226, SLC5A3, BDH1, DAB2, RPAP1, MYH9, SYNRG, FOXO3, DCHS2, PRDM7, NR2F2, NPPA, NUP153, FIGNL1, AP1M1, SLC60A2, CRIP1, MYLIP, RCSD1,
ABCA7, CAV2, DEDD2, MYO3B, AQP1, SLC12A7, PIGV, COL23A1, LTBP1, CERKL, CSF3, ACVRL1, C2CD2, RAB3IL1, GOLIM4, CHPT1, MAN1A1, PKP1, ASIC4, RAP1GAP, TGM2, EIF2S2, GUCA1B, BSDC1, DPF1,
MPHOSPH9, EPHB4, CAP1, UBAC1, COL9A1, SLC32A1, SLC29A1, PRKAR2B, FAM171A1, TSPAN33, TMEM9, KAZN, CEP250, GNB1, ZNF703, NHSL3, SMG7-AS1, DNAH9, DDIT4, TAS2R41, CDC42EP4, SYF2, ELF4, SH2D4B, NOX5,
HEMGN, GC, UCHL5, ATG4D, WDR88, FBXW2, CLN8, SPDEF, TFAP2B, SLAMF6, PRUNE2, TXNDC2, CLEC16A, CREB3L2, UBR3, EXOC6B, CD59, CTR9, ACTB, PPP1R15A, MYH14, CYP3A43, BLOC1S4, LARP1, JARID2,
MYO1D, NT5DC4, B3GNT2, ECE1, CPSF1, CARTPT, SELENOP, TRAF4, ELF3, KCNK1, NARF, TFR2, RXRA, KNCN, NIPAL2
